Organism: Homo sapiens
Source: ChEA3 tissue library, ovary
Content: genes co-expressed with the factor in samples of this tissue

Co-expressed genes (300):
MS4A1, WDFY4, RAC2, TMC8, CD19, CD27, SASH3, ERICH1, NLRC3, ZAP70, RP11-812E19.9, CORO1A, CD79B, ARHGAP45, LIMD2, SIPA1, TRBC1, IKZF1, GMIP, PTPRCAP, MYO1G, SH2D3C, NRROS, ITGAL, CTB-133G6.1,
IGHV3OR16-8, GP1BA, IRF8, S1PR4, FCGR2A, JAK3, HCLS1, TIFAB, FMNL1, GRAP, PTK2B, OR1X1P, CD37, IGHV4OR15-8, FCMR, CCL21, RIN3, CCDC88C, NLRC5, IGHA1, CSK, BCL11B, RASGRP2, IGKV1-12, IGKV1OR2-108,
CD79A, ARHGEF1, CBFA2T3, ANKRD13D, GRK2, ATP2A3, CARD11, PIK3CD, RASAL3, AKNA, SEPTIN1, IGHG2, TBC1D10C, IGHV3-63, TRBC2, VAV1, RNPEPL1, CCL19, PREX1, NAPSB, IFFO1, CD3E, MZB1, CD48, CTD-2545M3.6,
IGHG3, CCDC88B, ITGB2, AGAP2, COPE, MMP9, AIM2, IGHVII-62-1, CSF2RB, TBC1D22A, ARHGAP30, ACAP1, TRAF3IP3, SLED1, AC007908.1, CORO7, TRAF1, DBNL, MICAL1, KLHL6, ADCY7, CIAO3, HBA1, KLF2, SLC5A10,
MAP4K1, DOCK8, MEF2C, STAB1, TRPM2, CARMIL2, ZNF75A, RP11-380I10.3, CD8A, IGLV3-27, TNFRSF13C, TMED1, TIGIT, CPNE5, SBF1, TRAC, RP11-326I11.1, IGKV1-39, GTPBP1, MEF2D, FGD2, CCR8, CYBC1, LAPTM5, OR2P1P,
CXCL13, NPAP1P4, GGA2, EBF1, OR2A15P, IGLL5, CD22, IGKV1D-16, IGLV10-54, IGLV7-43, TCIRG1, RARA, MYH6, RP11-407P15.2, PRR29, C1QTNF8, LRFN1, DGKA, LCE2D, IGKV1-9, IGLV3-13, NCF4, TENT5C, LCK, SLC6A7,
TNFSF12, RAPGEF1, IGLV1-51, ENG, MPEG1, TAGAP, RP11-231C14.4, AC233755.1, PTPN7, HNRNPA1L3, TNS1, PAX7, RP11-599B13.9, ABHD17AP3, NFATC1, CYCSP26, FCRL3, FZR1, LCP2, RASSF1, IL2RB, NLRP1, CTDP1, FAM50B, CAMTA2,
NOTCH1, HIC1, AC003006.7, LILRB1, MAPK9, SCAND3, HIVEP3, GPSM3, IL21R, DOK3, IGHD, CYTH4, PPM1F, ABTB1, SGSH, PLCB2, TNFRSF4, DOCK2, TRUB2, CBX7, MAN2B1, TRABD, PTPRE, SART1, CYCSP23,
TLR6, NOP56, TYMP, RP11-144C15.2, CD72, IGHV1-46, TBC1D27P, TGM6, TECPR1, D2HGDH, USE1, RAB24, KMT2B, GIMAP1-GIMAP5, ADCY9, STIMATE, CTD-2583A14.10, PARVG, AC013264.1, CD4, IL16, NCKAP1L, KIF21B, NBEAL2, SELPLG,
CD7, PLA2G2D, ATG16L2, ABI3, RABEP2, DACT3, ACAP3, CD40LG, MOB3A, HES7, PRKD2, ZBTB45, ELL, PDE4A, RP11-475C16.1, STAT5A, ARHGAP4, TRIM11, AP000347.2, MED16, H2BP1, PSMG3, MYO9B, RD3, SMTN,
MAU2, TCL1A, REXO1, DENND3, RCSD1, ARHGAP9, CD163, RNH1, RBM33, RP11-157L3.11, ANAPC2, GIMAP8, IL18BP, DYNLL1P2, ZDHHC16, ITGB7, ZNF710, GPR68, DPP9, GUK1, PIK3R5, PRMT2IP, RPL7L1P7, SNX8, NHSL2,
PANK4, MRNIP, C19orf48P, ADGRG5, LRRC25, IGHV3-33, ITGAX, MAFK, WIPF1, TWF2, H3C4, MLLT6, AC016739.2, RASSF5, RP3-393P12.1, FERMT3, CACNA1H, SPIB, APBA3, FTH1P2, HNRNPA1P10, TRAV8-4, MN1, IGHV4-59, PTGER4

Transcription factor: POU2F2 (POU class 2 homeobox 2)
